# positive regulation of vascular associated smooth muscle contraction

Organism: Homo sapiens
Source: Gene Ontology annotations
Aspect: biological process
Evidence codes: IDA direct assay; ISS sequence or structural similarity

Any process that activates or increases the frequency, rate or extent of vascular smooth muscle contraction.

Genes annotated directly (3):
- MIR21 (microRNA 21): involved in, IDA PMID:22158624
- MYLK (myosin light chain kinase): involved in, ISS
- OXGR1 (oxoglutarate receptor 1): involved in, IDA PMID:41791372

Identifier: GO:1904695
Synonyms: positive regulation of vascular smooth muscle contraction; up regulation of vascular smooth muscle contraction; up-regulation of vascular smooth muscle contraction; upregulation of vascular smooth muscle contraction
Parent terms: is a regulation of vascular associated smooth muscle contraction; is a positive regulation of vasoconstriction; is a positive regulation of smooth muscle contraction
Regulates: positively regulates vascular associated smooth muscle contraction
